Organism: Dictyostelium discoideum
Source: Gene Ontology annotations
Aspect: cellular component
Evidence codes: IBA biological aspect of ancestor

Genes annotated directly: is active in, IBA (4):
DDB_G0267496, DDB_G0275305, fszA, fszB

Further genes annotated to more specific terms (26):
ak1, aurK, corA, ctxA, ctxB, DDB_G0284337, DDB_G0294557, dlpA, dlpB, dymA, forA, gapA, icpA, mhcA, mhkA, mhkB, mhkC, mhkD, pakA, pten, qkgA-1, qkgA-2, racE, rgaA, svkA,
talA

GO term: cell division site
The eventual plane of cell division (also known as cell cleavage or cytokinesis) in a dividing cell. In Eukaryotes, the cleavage apparatus, composed of septin structures and the actomyosin contractile ring, forms along this plane, and the mitotic, or meiotic, spindle is aligned perpendicular to the division plane. In bacteria, the cell division site is generally located at mid-cell and is the site at which the cytoskeletal structure, the Z-ring, assembles.
Identifier: GO:0032153
Synonyms: cell division plane
Parent terms: is a cellular anatomical structure
Child terms with annotated genes: actomyosin contractile ring (7); cleavage furrow (22); equatorial cell cortex (2)
